# Negative Regulation of Response to External Stimulus (GO:0032102)

Organism: Homo sapiens
Source: Enrichr library GO Biological Process 2026
Set type: genes annotated to a Gene Ontology biological process
Resource: http://www.geneontology.org/

Genes (179):
ACOD1, ADIPOQ, AHR, AJAP1, ALOX5, AOAH, APCS, APOA1, APOE, ARNT, ATG12, ATG5, AURKB, BANF1, C1QBP, C1QTNF3, CACTIN, CARD16, CARD8, CASK, CCN3, CD109, CD69, CDH5, CEP63,
CERS2, CLEC12A, CRK, CTNNA2, CXCL17, CYLD, DDX39A, DEFB114, DEFB118, DHX58, DRD2, DRD3, DTX4, DUSP3, ELANE, ELF4, ENPP3, EPHA4, EPPK1, EXTL3, FAM76B, FEM1A, FFAR4, FGF2, FIGNL2,
FNDC4, FPR2, FXR1, GATA3, GBA1, GHRL, GHSR, GPER1, GPR31, GPS2, GRID2, IFI16, IFT54, IL10, IL10RA, IL10RB, IL13, IL13RA2, IL18R1, IL1A, IL1B, IL1R1, IL1R2, IL1RAP, IL1RN,
IL22, IL22RA1, IL22RA2, IL36R, IL36RN, IL37, IL4, ILRUN, INPP5F, IRAK3, IRGM, ISL1, ITCH, KLF4, LACRT, LILRA2, LPCAT3, LRFN5, LTF, LYAR, MACIR, MAPK7, MAPKBP1, MEFV, METRNL,
MFHAS1, MMP26, MMRN1, MUL1, MVK, NFATC1, NFKB1, NFKBIL1, NLRC3, NLRP12, NLRP3, NLRP4, NMI, NR1D1, NR1H2, NR1H3, NR1H4, NR4A3, NR5A2, OTULIN, PARP1, PCBP2, PDCD1, PIM1, PPARA,
PPARD, PPARG, PPM1B, PPP1R13L, PRKCD, PRMT2, PRMT2IP, PROC, PTEN, PTGER4, PTGIS, PTPN2, PTPN6, PTPRS, PYDC2, RB1, REG3A, RNF26, RORA, RTN4R, RTN4RL1, SAA1, SELENOS, SERPINE1, SFN,
SHARPIN, SIGIRR, SIRPA, SLC39A8, SMAD3, SMPDL3B, STAT3, TEK, TIPE2, TMEM219, TMSB4X, TNFAIP3, TNFAIP6, TNFRSF1A, TNFRSF6B, TNFSF14, TRAFD1, TREX1, TRIB1, TRIM21, TRIM45, TRIM65, TYRO3, UACA, UBAC2,
USP38, VPS35, YWHAZ, ZDHHC18
